Organism: Xenopus laevis
Source: Gene Ontology annotations
Aspect: molecular function
Evidence codes: IEA electronic annotation

Genes annotated directly (1):
- coq3.L (coenzyme Q3 methyltransferase L homeolog): enables, IEA

GO term: 3-demethylubiquinol 3-O-methyltransferase activity
Catalysis of the reaction: a 3-demethylubiquinol + S-adenosyl-L-methionine = a ubiquinol + S-adenosyl-L-homocysteine + H+.
Identifier: GO:0061542
Synonyms: 3-demethylubiquinol-n 3-O-methyltransferase activity
Parent terms: is a O-methyltransferase activity; is a S-adenosylmethionine-dependent methyltransferase activity
